# penile erection

Organism: Rattus norvegicus
Source: Gene Ontology annotations
Aspect: biological process
Evidence codes: ISO sequence orthology

The hardening, enlarging and rising of the penis which often occurs in the sexually aroused male and enables sexual intercourse. Achieved by increased inflow of blood into the vessels of erectile tissue, and decreased outflow.

Genes annotated directly (1):
- Acvr2a (activin A receptor type 2A): acts upstream of or within, ISO

Identifier: GO:0043084
Parent terms: is a multicellular organismal reproductive process; part of copulation
